Gene set: TG(18:3(9Z,12Z,15Z)/24:0/18:3(9Z,12Z,15Z))
Species: Homo sapiens
Database: Harmonizome dataset HMDB Metabolites of Enzymes
Link: http://www.hmdb.ca/metabolites/HMDB55190
Set type: metabolite
Association: protein-metabolite associations by manual literature curation
Measurement: association by literature curation

Genes (34):
- APOA1 (apolipoprotein A1)
- APOA4 (apolipoprotein A4)
- APOA5 (apolipoprotein A5)
- APOB (apolipoprotein B)
- APOC3 (apolipoprotein C3)
- APOE (apolipoprotein E)
- CD36 (CD36 molecule (CD36 blood group))
- CEL (carboxyl ester lipase)
- CES1 (carboxylesterase 1)
- CETP (cholesteryl ester transfer protein)
- CPT1A (carnitine palmitoyltransferase 1A)
- CPT1B (carnitine palmitoyltransferase 1B)
- CPT2 (carnitine palmitoyltransferase 2)
- DGAT1 (diacylglycerol O-acyltransferase 1)
- DGAT2 (diacylglycerol O-acyltransferase 2)
- LIPA (lipase A, lysosomal acid type)
- LIPC (lipase C, hepatic type)
- LIPE (lipase E, hormone sensitive type)
- LIPF (lipase F, gastric type)
- LIPG (lipase G, endothelial type)
- LPL (lipoprotein lipase)
- MGLL (monoglyceride lipase)
- MOGAT1 (monoacylglycerol O-acyltransferase 1)
- MOGAT2 (monoacylglycerol O-acyltransferase 2)
- MOGAT3 (monoacylglycerol O-acyltransferase 3)
- MTTP (microsomal triglyceride transfer protein)
- P4HB (prolyl 4-hydroxylase subunit beta)
- PLB1 (phospholipase B1)
- PNLIP (pancreatic lipase)
- PNLIPRP1 (pancreatic lipase related protein 1)
- PNLIPRP2 (pancreatic lipase related protein 2 (gene/pseudogene))
- PNPLA3 (patatin like domain 3, 1-acylglycerol-3-phosphate O-acyltransferase)
- PNPLA4 (patatin like domain 4, phospholipase and triacylglycerol lipase)
- SLC27A1 (solute carrier family 27 member 1)
